Organism: Homo sapiens
Source: Harmonizome dataset HMDB Metabolites of Enzymes
Set type: metabolite
Association: protein-metabolite associations by manual literature curation
Measurement: association by literature curation

Genes (34):
- PNPLA3 (patatin like domain 3, 1-acylglycerol-3-phosphate O-acyltransferase)
- CEL (carboxyl ester lipase)
- PNLIPRP1 (pancreatic lipase related protein 1)
- CES1 (carboxylesterase 1)
- LIPG (lipase G, endothelial type)
- CD36 (CD36 molecule (CD36 blood group))
- APOA5 (apolipoprotein A5)
- CPT1B (carnitine palmitoyltransferase 1B)
- MOGAT3 (monoacylglycerol O-acyltransferase 3)
- DGAT1 (diacylglycerol O-acyltransferase 1)
- PNLIPRP2 (pancreatic lipase related protein 2 (gene/pseudogene))
- APOB (apolipoprotein B)
- LIPA (lipase A, lysosomal acid type)
- PLB1 (phospholipase B1)
- LPL (lipoprotein lipase)
- LIPC (lipase C, hepatic type)
- PNPLA4 (patatin like domain 4, phospholipase and triacylglycerol lipase)
- MOGAT1 (monoacylglycerol O-acyltransferase 1)
- CPT2 (carnitine palmitoyltransferase 2)
- LIPF (lipase F, gastric type)
- CETP (cholesteryl ester transfer protein)
- P4HB (prolyl 4-hydroxylase subunit beta)
- APOE (apolipoprotein E)
- MTTP (microsomal triglyceride transfer protein)
- MGLL (monoglyceride lipase)
- DGAT2 (diacylglycerol O-acyltransferase 2)
- PNLIP (pancreatic lipase)
- APOC3 (apolipoprotein C3)
- LIPE (lipase E, hormone sensitive type)
- SLC27A1 (solute carrier family 27 member 1)
- MOGAT2 (monoacylglycerol O-acyltransferase 2)
- CPT1A (carnitine palmitoyltransferase 1A)
- APOA4 (apolipoprotein A4)
- APOA1 (apolipoprotein A1)

Gene list: TG(22:5(4Z,7Z,10Z,13Z,16Z)/22:1(13Z)/22:5(4Z,7Z,10Z,13Z,16Z))
Link: http://www.hmdb.ca/metabolites/HMDB55013
